Horizontal cells in Eye
Homo sapiens, Enrichr library Descartes Cell Types and Tissue 2021

Set type: marker genes of a cell type
Resource: https://descartes.brotmanbaty.org/bbi/human-gene-expression-during-development/

Genes (20):
- ANKK1 (ankyrin repeat and kinase domain containing 1)
- ARHGAP26-IT1 (ARHGAP26 intronic transcript 1)
- CACNG3 (calcium voltage-gated channel auxiliary subunit gamma 3)
- DRD2 (dopamine receptor D2)
- ESRRB (estrogen related receptor beta)
- FRMPD4 (FERM and PDZ domain containing 4)
- IL12A-AS1 (IL12A antisense RNA 1)
- LHX1 (LIM homeobox 1)
- MAP1LC3B2 (microtubule associated protein 1 light chain 3 beta 2)
- MEGF11 (multiple EGF like domains 11)
- MRPL37P1 (mitochondrial ribosomal protein L37 pseudogene 1)
- NDST3 (N-deacetylase and N-sulfotransferase 3)
- NTRK1 (neurotrophic receptor tyrosine kinase 1)
- ONECUT1 (one cut homeobox 1)
- ONECUT2 (one cut homeobox 2)
- ONECUT3 (one cut homeobox 3)
- PMFBP1 (polyamine modulated factor 1 binding protein 1)
- TMPRSS9 (transmembrane serine protease 9)
- TNR (tenascin R)
- TNR-IT1 (TNR intronic transcript 1)
